# GO0050921 positive regulation of chemotaxis

Organism: Homo sapiens
Source: miEAA, miRWalk GO mature

microRNAs (29):
- hsa-miR-9-5p
- hsa-let-7a-5p
- hsa-miR-744-5p
- hsa-miR-224-5p
- hsa-miR-155-5p
- hsa-let-7d-5p
- hsa-miR-92a-3p
- hsa-miR-193b-3p
- hsa-miR-30a-5p
- hsa-miR-19a-3p
- hsa-miR-10a-5p
- hsa-miR-17-5p
- hsa-miR-146b-3p
- hsa-miR-148b-3p
- hsa-miR-21-5p
- hsa-miR-132-3p
- hsa-let-7b-5p
- hsa-miR-98-5p
- hsa-miR-18a-5p
- hsa-miR-186-5p
- hsa-miR-200c-3p
- hsa-miR-26b-5p
- hsa-miR-24-3p
- hsa-miR-335-5p
- hsa-miR-20a-5p
- hsa-miR-324-5p
- hsa-miR-1-3p
- hsa-miR-633
- hsa-miR-30a-3p
